Organism: Homo sapiens
Source: Enrichr library Rummagene transcription factors
Set type: gene sets mined from supplementary tables of open-access papers
Resource: https://rummagene.com/

Genes (44):
ACAA1 ACRBP ANKRD13A ATF7IP2 AZIN2 CALHM6 CAMKK2 CHI3L1 CPEB2 CSTA DUSP10 FAM151A FERMT3 FES FSD1L GAB2 GAB4 GCNT2 GLUL GPR35 GPX3 HK2 IL4R IQSEC1 ITSN1
LGALS12 MYBPHL PLXNC1 PPP3R1 PSD PTPRO RABGAP1L RTN4 SLC11A2 SLC18A1 SPATA32 STARD10 TAOK3 TECPR2 TMED7 TMED7-TICAM2 TMEM205 TMTC2 VPS54

Gene set: PMC8020666-pnas.2015855118.sd09.xlsx-LPS 4 Human DRSG lowerRes-Ensemble Gene Id IRF6
Study: PMC8020666
